Thermotoga neapolitana: curated Gene Ontology annotations
Source: UniProt-GOA
Evidence codes: ISS sequence or structural similarity

beta-glucosidase activity (molecular function, GO:0008422)
- bglA (1,4-beta-D-glucan glucohydrolase): enables, ISS

glucan 1,4-beta-glucosidase activity (molecular function, GO:0031217)
- bglA: enables, ISS
